Organism: Homo sapiens
Source: Enrichr library PFOCR Pathways 2023
Set type: genes read from a pathway figure of a published paper
Resource: https://pfocr.wikipathways.org/

Genes (10):
EGF, FN1, JUP, SMAD2, SMAD3, SMAD4, TNC, VIM, ZEB1, ZEB2

Gene list: PMC5260980 F2
Study: PMC5260980
